Organism: Homo sapiens
Source: Harmonizome dataset GO Biological Process Annotations 2023
Set type: biological process
Association: gene-biological process associations from curated gene annotations
Measurement: association by literature curation

Genes (481):
OLFM1, BMPR2, FGF10, ACTC1, PRKN, IL21, EIF3C, TSLIG3B, RDX, SMARCA4, RPS27L, NFAM1, EIF6, MED1, TFAP2A, RHOXF2, MYLK2, AMH, ASH2L, RHOXF1, WNT3, RBBP5, IL36A, LARP4B, TNF,
ZPR1, CRTAM, PID1, EREG, SMARCB1, DDRGK1, ITGAX, FUBP3, ITGB8, APP, CADM1, PKP3, EGR1, HOXA5, CDH3, CUX2, ERBB2, LARP6, ELAVL4, RPL17, PPARG, NR0B2, DTNBP1, BRAF, SETX,
PIWIL2, KAT7, ERN1, TWIST1, HABP4, ID2, STOX1, PRR16, BMPR1B, AGR2, IL17F, ATM, EGF, GLMN, RBPJ, EP300, ARID1A, RPS7, SOD1, EPB41L4B, TRAPPC2B, TMEM119, IGF1, TFRC, ROCK1,
OGT, HMGA2, DPY30, IL15, WBP2, CYP27B1, MSN, PASK, HNRNPLL, PF4, WNT6, AGO2, MED23, DKK1, RPL11, IL36B, PIP, EPHB2, CD36, DHX36, PGR, LARP4, CCL3, PAX6, HILPDA,
TLE1, PSG1, PIK3CG, NOC2L, FGF22, ZC3H12A, ROCK2, GPER1, MYOM1, PDCD5, CDH5, MYC, BRCA1, ATF2, C1QTNF3, FMR1, MUSK, LIMS1, PRMT1, FGF5, FGF2, FGF18, PSG4, GSK3A, PSEN1,
MYCN, VEGFA, TYROBP, IL10, GCGR, UXT, HFE, TSLIG3A, AKR1B1, EIF3E, NFE2L2, CARD9, RBM22, EMILIN1, METTL14, PRKDC, PRKAA1, MAP2K1, ADTRP, DNAJA4, LRP3, FER1L6, IFNGR1, NOS1AP, FUBP1,
IL36G, SAMD4A, EIF3D, NSUN5, SGF29, NAT10, KLRF2, CCDC88B, KAT2B, KRAS, NKX2-1, HEMK2, INHBA, BATF, RPS3, NOS3, MACROH2A1, EPHX2, S100A13, TADA3, GUF1, TLR3, PHB1, ADM2, ROBO1,
GLYR1, SMARCD1, KAT2A, HIF1A, HHLA2, POLR2A, AGPAT2, SOX9, IL37, TLR2, SLC2A10, RBM20, RNF207, SEC16B, FXR2, ZNF580, CLDN3, FGF8, FGF20, SLC11A1, PYM1, CIRBP, WT1, SAA1, POU3F1,
GARS1, RIGI, LAMP3, ALOX12B, EIF4A3, GSK3B, NTSR1, SLC26A9, OSR2, ATP13A2, ACTG2, ETS1, NTRK3, MAZ, LGALS9, PCIF1, SPHK2, HSPA1A, CLEC9A, EIF2AK3, MEN1, DLL4, RIPK1, USP21, PLA2R1,
IFI16, IL38, TXK, TERF2, GSN, NPM1, VIM, DNMT1, RBM3, SRPK2, HNRNPD, ZNF804A, RPS6KB1, PHF1, BRD7, LURAP1, CTCFL, FGF23, HOXD3, TENT4A, TLR6, MBIP, C1QTNF1, MT3, NWD1,
POU4F1, TMIGD2, CD46, BMP6, NTRK2, SMO, MTOR, PARK7, EEF2, BMP7, OVOL2, CRP, SSB, PIK3CD, DNMT3B, CSF2, OXSR1, GATA2, FGR, TFR2, TTBK1, IFNG, HINFP, GJA1, INS,
MAPK9, HGS, DDX3X, FGF3, NAT8, RBM24, UPF3B, SIRT7, TRMT112, KMT2A, ACTA2, GAPDH, SCAMP5, SFRP4, SMAD3, CITED2, ZCCHC4, METTL5, ANK3, DGKQ, CITED1, FLOT1, CSF1, HAND2, TGFB1,
RIMS1, ACTA1, CALCR, FGF9, PTPN22, SPI1, ADRA2A, NGF, BMPR1A, AGPAT1, VSIR, EIF4G3, SPRY2, IL33, MMP8, P2RX7, GATA5, ELAVL1, SOX4, ERP29, WDR5, HPN, PDE2A, HCFC1, PLSCR1,
RPL5, IL26, AGT, CLEC6A, SF3B4, TLR4, PLCG2, CXCL8, CPEB3, THBS1, NOG, FGF4, PRKAB1, TCF23, DYRK1A, EZR, TENT5B, CD3E, YTHDF1, WNT3A, OCLN, SNF8, CLU, CLEC7A, CELF1,
RHOXF2B, RPL26, CLDN19, NOTCH1, SCX, IL6, LEF1, TNC, E2F1, AVPR2, RAMP2, NOX5, PKP1, MYD88, PPM1F, UBR5, WNT16, NIBAN1, MED26, AVP, U2AF2, POLDIP3, FGF1, IL4, VSTM2A,
TP53, UPF3A, LARP1B, TTN, WARS1, CNTF, NTS, FAM47E, PTGER4, RBMS3, PRKAG1, FGF19, PIK3R1, RAMP3, RGCC, CTSH, MAPK11, PPARGC1A, MAPK14, TENT4B, ACTG1, BMP4, NAT8B, FGF7, FGF16,
MITF, PDCD10, NR5A1, ODAM, ANGPT1, CTCF, SOX11, RLN2, POU3F3, HSPA1B, METTL3, CALCOCO1, RELA, ADAM19, LGALS9C, WNT5A, EIF2AK2, VPS35, FGF21, TESC, SLC38A2, CNTN1, FGF17, BCL3, PIK3R3,
ZBTB7B, SLC22A2, YAP1, ATF4, PADI2, RBM14, FXR1, SLC24A3, IL13, BMP2, TREM2, CD34, CD28, LILRB1, PDCL3, TICAM1, PLD1, PDGFB, YTHDF3, IL1B, IL1A, DLL1, FN1, AKT1, SRY,
LAMTOR5, LGALS9B, ITK, NKX3-1, HMGN5, FGFR4, ANK2, CLDN5, TGFBR1, AZU1, RPS4X, BTN3A1, ARID1B, TLR9, FGF6, MAP2K2, STAT3, HDAC1, MEF2C, RAB27A, CD74, KLF4, VPS72, MARK1, HTR2B,
PIK3CB, MAPK8, LARP1, PLXNB2, FOXD1, GAS6

Set: positive regulation of gene expression
Any process that increases the frequency, rate or extent of gene expression. Gene expression is the process in which a gene's coding sequence is converted into a mature gene product or products (proteins or RNA). This includes the production of an RNA transcript as well as any processing to produce a mature RNA product or an mRNA (for protein-coding genes) and the translation of that mRNA into protein. Some protein processing events may be included when they are required to form an active form of a product from an inactive precursor form. (Gene Ontology, GO_0010628)
Link: http://amigo.geneontology.org/amigo/term/GO_0010628
